Organism: Mus musculus
Source: Gene Ontology annotations
Aspect: biological process
Evidence codes: IEA electronic annotation; ISO sequence orthology

Genes annotated directly (1):
- Chfr (checkpoint with forkhead and ring finger domains): involved in, IEA; ISO

Further genes annotated to more specific terms (1):
Ttk

GO term: meiotic spindle checkpoint signaling
A signal transduction process that contributes to a cell cycle checkpoint that delays the metaphase/anaphase transition of a meiotic nuclear division until the spindle is correctly assembled and that the chromosomes are attached to the spindle.
Identifier: GO:0044779
Synonyms: intracellular signal transduction involved in meiotic spindle checkpoint; intracellular signal transduction pathway involved in meiotic spindle checkpoint; intracellular signaling cascade involved in meiotic spindle checkpoint; intracellular signaling pathway involved in meiotic spindle checkpoint; meiotic spindle checkpoint
Parent terms: is a spindle checkpoint signaling; is a meiotic cell cycle checkpoint signaling; is a negative regulation of metaphase/anaphase transition of meiotic cell cycle
Child terms with annotated genes: meiotic spindle assembly checkpoint signaling (1)
